Organism: Homo sapiens
Source: Enrichr library Virus-Host PPI P-HIPSTer 2020
Set type: human proteins that interact, or are predicted to interact, with a virus or viral protein
Resource: http://phipster.org/

Genes (150):
AZGP1, CSF1R, HLA-DMA, RAET1L, ULBP2, HEPACAM, HSPA5, ALPK3, EP300, IL18BP, PTPRJ, HLA-C, APP, STAT3, ICOSLG, TRGV3, CD200R1L, HLA-DRB1, ELAVL1, TREML1, HLA-DOB, HFE, VCAM1, YWHAZ, SCN2B,
HLA-DRA, CLTC, TRGC1, DIAPH1, TRA, VSTM2L, RAET1G, CUL3, HLA-DMB, CSNK2A1, DAAM1, CD1E, SOS1, ARAP1, HLA-B, VCPIP1, CTLA4, BRCA1, FASLG, TRIB3, YWHAB, JAML, YWHAE, Q6P2N6, TAPBP,
SFN, RAPH1, TRBC2, SRC, TRGC2, CD8A, ARRB2, CD200R1, HLA-DRB5, MICA, CDH1, MSN, GRB2, CSF2RB, KIR3DS1, HLA-DOA, HLA-DPB1, VSTM1, EGFR, CD7, KLRG2, PFAS, HLA-G, HNRNPK, FCGRT,
TRB, CD1C, TAPBPL, YWHAG, KLRD1, FMNL1, HLA-E, TYRO3, CD4, CUL1, HSP90AB1, SCN3B, CD1B, VARS1, CLEC2L, HSPA4, TRDC, SUMO2, ATM, A8MT79, VTCN1, MEF2D, HLA-DPA1, SIGLECL1, HLA-A,
EVL, TMIGD2, BTN1A1, RAD23B, CD300LD, STAT1, MEX3C, KIR2DS4, MPZL3, CADM2, PSMD4, ESR1, MBP, BTNL10P, HLA-F, VSTM2B, NCR1, ATR, NCR3LG1, EZR, YWHAH, TREML2, CDK2, CD300A, MDM2,
RAET1E, HLA-DQA2, GSK3B, BAG3, HLA-H, SRPK2, ITGA4, TTN, SIRPB2, FLNA, YWHAQ, BTN3A2, LILRB1, ARHGEF4, HLA-DQA1, SIRPA, KAZALD1, ULBP3, NPM1, B2M, LILRB2, ITGB1, NRG2, HLA-DQB1, FN1

Gene list: Molluscum contagiosum virus subtype 1 MC033L (gene: MC033L)
